microRNA set: macropinocytic cup (GO:0070685)
Species: Mus musculus
Database: miEAA, GO Annotations indirect mature

microRNAs (1):
mmu-let-7b-5p
